Organism: Homo sapiens
Source: Probes & Drugs

Targets (4):
- FGFR1 (fibroblast growth factor receptor 1): covalent
- FGFR4 (fibroblast growth factor receptor 4): covalent
- FGFR3 (fibroblast growth factor receptor 3): covalent
- FGFR2 (fibroblast growth factor receptor 2): covalent; biochemical pActivity 6.0

Compound: PD135177
